# encephalomalacia

Organism: Homo sapiens
Source: Rat Genome Database disease ontology annotations
Evidence codes: IAGP association of genotype and phenotype

A brain disease that is characterized by cerebral softening located in cerebrum has material basis in injured or dead cells of the central nervous system.

Genes annotated directly (10):
- BAZ2B (bromodomain adjacent to zinc finger domain 2B): IAGP from ClinVar
- COL4A1 (collagen type IV alpha 1 chain): IAGP from ClinVar PMID:25741868
- DNMT3A (DNA methyltransferase 3 alpha): IAGP from ClinVar PMID:21067377
- ECHS1 (enoyl-CoA hydratase, short chain 1): IAGP from ClinVar; IAGP from ClinVar PMID:25741868
- FCSK (fucose kinase): IAGP from ClinVar PMID:25741868
- GNAS (GNAS complex locus): IAGP from ClinVar PMID:25741868
- HCFC1 (host cell factor C1): IAGP from ClinVar PMID:24011988
- PCDH19 (protocadherin 19): IAGP from ClinVar PMID:25741868
- PIK3CA (phosphatidylinositol-4,5-bisphosphate 3-kinase catalytic subunit alpha): IAGP from ClinVar
- SYVN1 (synoviolin 1): IAGP from ClinVar PMID:25741868

Further genes annotated to more specific terms (52):
CYP2U1, ARID1B, SLC25A10, ARID1A, CIC, CIT, NEB, SURF1, PARP1, ZNF292, MCOLN1, EHMT1, DPP6, CLCN4, ALDH5A1, MECP2, KDM5C, RPS6KC1, PQBP1, DENND5B, ASXL3, CHRNA2, MOB1A, KMT2B, ERF,
FOXG1, EP300, RPH3A, MED12, ADGRG1, EBF3, TNF, TBCE, PCGF2, TUBB, MT-TL1, KRAS, MYT1L, PMM2, DNAH11, ZBTB18, IFIH1, MBP, PLA2G6, NKX2-5, RPL10, SAMHD1, CACNA1A, DDX3X, TBCK,
CUL4B, SGTA

Identifier: DOID:2034
Synonyms: Cerebromalacia; cerebromalacias; Encephalomalacias; Multicystic Encephalomalacia; multicystic encephalomalacias
Parent terms: is a brain disease
Child terms with annotated genes: periventricular leukomalacia (53)
